Set: regulation of metabolic process (part 1 of 2)
Species: Homo sapiens
Database: Harmonizome dataset GO Biological Process Annotations 2015
Description: Any process that modulates the frequency, rate or extent of the chemical reactions and pathways within a cell or an organism. (Gene Ontology, GO_0019222)
Link: http://amigo.geneontology.org/amigo/term/GO:0019222
Set type: biological process

Genes (6171):
A1CF A2M AADAC AAK1 AAMDC AARS1 AATF ABCA1 ABCA2 ABCA7 ABCD2 ABCE1 ABCG1 ABHD14B ABHD5 ABI1 ABL1 ABL2 ABLIM1 ABLIM2 ABLIM3 ABR ABRA ABRAXAS1 ABT1
ACACA ACACB ACAD8 ACADL ACADVL ACAP1 ACAP2 ACAP3 ACD ACE ACE2 ACER1 ACER2 ACHE ACIN1 ACKR3 ACLY ACO1 ACOD1 ACP5 ACR ACSL1 ACSL3 ACSL6 ACTL6A
ACTL6B ACTN1 ACTN2 ACTN4 ACTR5 ACTR8 ACTRT1 ACVR1 ACVR1B ACVR1C ACVR2A ACVR2B ACVRL1 ADAM17 ADAM8 ADAM9 ADAMTS7 ADAP1 ADAP2 ADAR ADARB1 ADCY1 ADCY2 ADCY3 ADCY4
ADCY5 ADCY6 ADCY7 ADCY8 ADCY9 ADCYAP1 ADCYAP1R1 ADD1 ADGRF5 ADIPOQ ADIRF ADK ADM ADM2 ADNP ADNP2 ADORA1 ADORA2A ADORA2B ADORA3 ADRA1A ADRA1B ADRA2A ADRA2B ADRA2C
ADRB1 ADRB2 ADRB3 ADRM1 AEBP1 AEBP2 AFAP1L2 AFDN AFF1 AFF2 AFF3 AFF4 AGAP1 AGAP11 AGAP2 AGAP3 AGAP4 AGAP5 AGAP6 AGAP7P AGAP9 AGER AGO1 AGO2 AGO3
AGO4 AGPAT1 AGRN AGT AGTR1 AGTR2 AGXT2 AHCTF1 AHCYL1 AHI1 AHNAK AHR AHRR AHSA1 AHSA2P AHSG AHSP AICDA AIDA AIF1 AIFM1 AIM2 AIMP2 AIP AIPL1
AIRE AJUBA AKAP12 AKAP13 AKAP17A AKAP5 AKAP6 AKAP9 AKIRIN2 AKNA AKR1C3 AKR1E2 AKT1 AKT1S1 AKT2 AKTIP ALDH1A1 ALDH1A2 ALDOB ALK ALKBH1 ALKBH2 ALKBH3 ALKBH4 ALOX12
ALOX12B ALOX15 ALOX5AP ALPK1 ALS2 ALS2CL ALX1 ALX3 ALX4 ALYREF AMBP AMBRA1 AMELX AMH AMOT ANAPC1 ANAPC10 ANAPC11 ANAPC2 ANAPC4 ANAPC5 ANAPC7 ANG ANGPT1 ANGPT4
ANGPTL3 ANGPTL4 ANGPTL8 ANHX ANK2 ANK3 ANKAR ANKLE2 ANKRA2 ANKRD1 ANKRD13C ANKRD17 ANKRD2 ANKRD26 ANKRD27 ANKRD30A ANKRD33 ANKRD42 ANKRD49 ANKRD54 ANKRD6 ANOS1 ANP32A ANP32B ANP32E
ANXA1 ANXA2 ANXA3 ANXA4 ANXA5 ANXA7 AP1AR AP2A1 APAF1 APBA1 APBA2 APBA3 APBB1 APBB2 APBB3 APC APCS APEX1 APH1A APH1B APIP APLF APLP1 APLP2 APOA1
APOA2 APOA5 APOB APOBEC1 APOBEC2 APOBEC3C APOBEC3F APOBEC3G APOBEC3H APOC1 APOC2 APOC3 APOD APOE APOH APOM APP APTX AQP1 AR ARAF ARAP1 ARAP2 ARAP3 AREG
ARF1 ARF4 ARFGAP1 ARFGAP2 ARFGAP3 ARFGEF1 ARFGEF2 ARFGEF3 ARGFX ARGLU1 ARHGAP1 ARHGAP10 ARHGAP11A ARHGAP11B ARHGAP12 ARHGAP15 ARHGAP17 ARHGAP18 ARHGAP19 ARHGAP20 ARHGAP21 ARHGAP22 ARHGAP23 ARHGAP24 ARHGAP25
ARHGAP26 ARHGAP27 ARHGAP29 ARHGAP30 ARHGAP31 ARHGAP32 ARHGAP33 ARHGAP35 ARHGAP36 ARHGAP4 ARHGAP42 ARHGAP44 ARHGAP45 ARHGAP5 ARHGAP6 ARHGAP8 ARHGAP9 ARHGDIA ARHGDIB ARHGDIG ARHGEF1 ARHGEF10 ARHGEF10L ARHGEF11 ARHGEF12
ARHGEF15 ARHGEF17 ARHGEF18 ARHGEF19 ARHGEF2 ARHGEF25 ARHGEF26 ARHGEF28 ARHGEF3 ARHGEF33 ARHGEF37 ARHGEF38 ARHGEF39 ARHGEF40 ARHGEF5 ARHGEF6 ARHGEF7 ARHGEF9 ARID1A ARID1B ARID2 ARID3A ARID3B ARID3C ARID4A
ARID4B ARID5A ARID5B ARL1 ARL2 ARL2BP ARL6IP5 ARMCX3 ARNT ARNT2 ARPP19 ARR3 ARRB1 ARRB2 ARRDC3 ARRDC4 ARV1 ARX ASAP1 ASAP2 ASAP3 ASB1 ASB2 ASB9 ASCC1
ASCC2 ASCC3 ASCL1 ASCL2 ASCL3 ASCL4 ASF1A ASF1B ASGR2 ASH1L ASH2L ASIC2 ASIP ASNS ASPH ASS1 ASTL ASXL1 ASXL2 ASXL3 ASZ1 ATAD1 ATAD2 ATAD2B ATCAY
ATF1 ATF2 ATF3 ATF4 ATF5 ATF6 ATF6B ATF7 ATF7IP ATF7IP2 ATG10 ATG13 ATG14 ATG4B ATG5 ATG7 ATM ATMIN ATN1 ATOH1 ATOH7 ATOH8 ATP1A1 ATP1B1 ATP1B2
ATP1B3 ATP1B4 ATP2B4 ATP5IF1 ATP6AP1 ATP6AP2 ATP6V0D1 ATP6V1H ATP7A ATP8B1 ATR ATRAID ATRX ATXN1 ATXN1L ATXN2 ATXN3 ATXN3L ATXN7 ATXN7L3 AURKA AURKAIP1 AURKB AVP AVPI1
AVPR1A AVPR1B AVPR2 AXIN1 AXIN2 AZIN1 AZIN2 AZU1 B3GAT3 BABAM1 BABAM2 BACE2 BACH1 BACH2 BAD BAG3 BAG4 BAG5 BAG6 BAHD1 BAK1 BAMBI BANK1 BANP BARD1
BARHL1 BARHL2 BARX1 BARX2 BASP1 BATF BATF2 BATF3 BAX BAZ1A BAZ1B BAZ2A BAZ2B BBS2 BBS4 BBS7 BBX BCAP31 BCAR3 BCAS3 BCCIP BCDIN3D BCL10 BCL11A BCL11B
BCL2 BCL2L10 BCL2L11 BCL2L12 BCL2L13 BCL3 BCL6 BCL6B BCL7A BCL9 BCL9L BCLAF1 BCO2 BCOR BCORL1 BCR BDKRB1 BDKRB2 BDNF BDP1 BECN1 BEND6 BEX1 BEX3 BHLHA15
BHLHA9 BHLHE22 BHLHE23 BHLHE40 BHLHE41 BHMT BICD1 BID BIN1 BIRC2 BIRC3 BIRC5 BIRC6 BIRC7 BIRC8 BLM BLOC1S1 BLOC1S2 BLZF1 BMAL1 BMAL2 BMP10 BMP15 BMP2 BMP2K
BMP3 BMP4 BMP5 BMP6 BMP7 BMP8A BMP8B BMPER BMPR1A BMPR1B BMPR2 BNC1 BNC2 BNIP2 BNIP3 BOC BOK BOLL BPTF BRAF BRCA1 BRCA2 BRCC3 BRD2 BRD3
BRD4 BRD7 BRD8 BRD9 BRDT BRF1 BRF2 BRIP1 BRMS1 BRMS1L BRPF1 BRWD1 BRWD3 BSCL2 BST2 BSX BTAF1 BTBD10 BTF3 BTG1 BTG2 BTK BTN2A2 BTRC BUB1
BUB1B BUB3 BUD23 BUD31 BZW1 C10orf90 C14orf39 C1D C1GALT1C1 C1QBP C1QL4 C1QTNF1 C1QTNF12 C1QTNF2 C1QTNF3 C2 C2CD3 C3 C4BPA C4BPB C5 C5AR1 C5AR2 C6 C7
C8A C8B C8G C9 CA7 CA9 CAB39 CABIN1 CABP1 CACNA1A CACTIN CACUL1 CACYBP CALCA CALCB CALCOCO1 CALCR CALCRL CALR CAMK1 CAMK1D CAMK2A CAMK2D CAMK2N1 CAMK2N2
CAMK4 CAMKK2 CAMP CAMSAP3 CAMTA1 CAMTA2 CAND1 CAND2 CAP1 CAP2 CAPN15 CAPN3 CAPRIN1 CAPRIN2 CAPS CARD10 CARD11 CARD14 CARD16 CARD17P CARD18 CARD8 CARD9 CARF CARHSP1
CARM1 CARTPT CASC3 CASK CASP1 CASP10 CASP14 CASP2 CASP3 CASP7 CASP8 CASP8AP2 CASP9 CAST CASZ1 CAT CAV1 CAV2 CAV3 CAVIN1 CAVIN3 CAVIN4 CBFA2T2 CBFA2T3 CBFB
CBL CBLB CBLC CBX1 CBX2 CBX3 CBX4 CBX5 CBX6 CBX7 CBX8 CBY1 CC2D1A CC2D1B CCAR1 CCAR2 CCBE1 CCDC22 CCDC59 CCDC62 CCDC8 CCDC85B CCDC88A CCDC88C CCK
CCKBR CCL11 CCL19 CCL2 CCL20 CCL21 CCL24 CCL26 CCL3 CCL5 CCL8 CCN1 CCN2 CCN3 CCNA1 CCNA2 CCNB1 CCNB2 CCNB3 CCNC CCND1 CCND2 CCND3 CCNE1 CCNE2
CCNG1 CCNH CCNK CCNL1 CCNL2 CCNQ CCNT1 CCNT2 CCNY CCNYL1 CCR1 CCR2 CCR7 CCS CD109 CD163L1 CD24 CD27 CD276 CD28 CD2BP2 CD300A CD320 CD34 CD36
CD38 CD3D CD3E CD4 CD40 CD44 CD46 CD55 CD59 CD63 CD74 CD80 CD81 CD86 CD93 CDA CDAN1 CDC14B CDC16 CDC20 CDC23 CDC25A CDC25B CDC25C CDC26
CDC27 CDC37 CDC37L1 CDC42 CDC42EP2 CDC42SE1 CDC45 CDC5L CDC6 CDC7 CDC73 CDCA2 CDCA7 CDCA7L CDH1 CDH13 CDH2 CDH3 CDK1 CDK10 CDK11A CDK11B CDK12 CDK13 CDK2
CDK2AP1 CDK4 CDK5 CDK5R1 CDK5R2 CDK5RAP1 CDK5RAP2 CDK5RAP3 CDK6 CDK7 CDK8 CDK9 CDKL5 CDKN1A CDKN1B CDKN1C CDKN2A CDKN2AIP CDKN2B CDKN2C CDKN2D CDKN3 CDON CDT1 CDX1
CDX2 CDX4 CDYL CEBPA CEBPB CEBPD CEBPE CEBPG CEBPZ CELA1 CELF1 CELF3 CELF4 CELF6 CELSR2 CEMIP CENPB CENPE CENPF CENPK CENPU CEP290 CEP43 CER1 CERS1
CFB CFH CFI CFLAR CFP CGA CGGBP1 CHAC1 CHAF1B CHCHD10 CHCHD3 CHD1 CHD2 CHD3 CHD4 CHD5 CHD6 CHD7 CHD8 CHD9 CHEK1 CHEK2 CHI3L1 CHM CHML
CHMP1A CHMP4A CHMP4B CHMP5 CHN1 CHN2 CHORDC1 CHP1 CHP2 CHRD CHRDL1 CHRM1 CHRM2 CHRM3 CHRM4 CHRM5 CHRNA3 CHRNB2 CHST3 CHTOP CHUK CHURC1 CHURC1-FNTB CIAO1 CIAO3
CIART CIB1 CIC CIDEA CIDEB CIDEC CIITA CIMAP3 CIPC CIRBP CIRSR CISD1 CISD2 CISH CITED1 CITED2 CITED4 CKAP2 CKS1B CKS2 CLCF1 CLEC3B CLEC4M CLIC5 CLIP3
CLK1 CLK2 CLK3 CLK4 CLN3 CLN6 CLN8 CLOCK CLPS CLPSL1 CLPSL2 CLPX CLSPN CLTC CLU CLVS1 CMKLR1 CMYA5 CNBP CNEP1R1 CNKSR3 CNN2 CNOT1 CNOT10 CNOT11
CNOT2 CNOT3 CNOT6 CNOT6L CNOT7 CNOT8 CNOT9 CNPPD1 CNPY2 CNR1 CNR2 CNST CNTF CNTN1 CNTN2 COA3 COA8 COG3 COG7 COL1A1 COL28A1 COL2A1 COL4A3 COL6A3 COL7A1
COMMD1 COMMD10 COMMD2 COMMD3 COMMD4 COMMD5 COMMD6 COMMD7 COMMD8 COMMD9 COMT COP1 COPRS COPS2 COPS5 COPS8 COX11 COX8A CPAMD8 CPB2 CPEB1 CPEB2 CPEB3 CPN2 CPSF4
CPT1A CR1 CRABP2 CRADD CRB2 CREB1 CREB3 CREB3L1 CREB3L2 CREB3L3 CREB3L4 CREB5 CREBBP CREBL2 CREBRF CREBZF CREG1 CREM CRH CRHR1 CRIM1 CRIP1 CRIPAK CRIPTO CRK
CRKL CRLF1 CRLF3 CRNKL1 CRP CRTAP CRTC1 CRTC2 CRTC3 CRX CRY1 CRY2 CRYAB CRYM CSDC2 CSDE1 CSF1 CSF1R CSF2 CSF3 CSK CSN2 CSN3 CSNK1D CSNK2A1
CSNK2A2 CSNK2A3 CSNK2B CSPG4 CSPG5 CSRNP1 CSRNP2 CSRNP3 CSRP3 CST1 CST11 CST2 CST3 CST4 CST5 CST6 CST7 CST8 CST9 CST9L CSTA CSTB CSTL1 CTBP1 CTBP2
CTC1 CTCF CTCFL CTDNEP1 CTDP1 CTDSP1 CTDSP2 CTDSPL CTF1 CTH CTIF CTNNB1 CTNNBIP1 CTNND1 CTNND2 CTR9 CTSA CTSB CTSC CTSH CUL1 CUL2 CUL3 CUL4A CUL4B
CUL7 CUX1 CUX2 CWC22 CXCL1 CXCL10 CXCL11 CXCL8 CXCL9 CXCR4 CXXC1 CYCS CYFIP2 CYLD CYP17A1 CYP1A2 CYP1B1 CYP26B1 CYP27B1 CYP2D6 CYP7A1 CYSLTR2 CYTH1 CYTH2 CYTH3
CYTH4 CYTL1 DAB1 DAB2 DAB2IP DACH1 DACH2 DACT1 DAG1 DAOA DAP DAPK1 DAPK2 DAPK3 DAXX DAZ1 DAZAP1 DAZL DBF4 DBF4B DBNDD2 DBNL DBP DBX1 DBX2
DCAF1 DCAF6 DCANP1 DCC DCN DCP1B DCTN1 DDAH1 DDAH2 DDI2 DDIT3 DDIT4 DDN DDR2 DDRGK1 DDX1 DDX11 DDX17 DDX20 DDX25 DDX39B DDX3X DDX41 DDX5 DDX54
DEAF1 DEDD DEDD2 DEK DELE1 DENND1A DENND1B DENND1C DENND2A DENND2B DENND2C DENND2D DENND3 DENND4A DENND4B DENND4C DENND5A DENND5B DENND6A DENND6B DEPDC1 DEPDC1B DEPDC5 DEPTOR DERL1
DFFA DGKI DGKQ DGKZ DHCR24 DHCR7 DHFR DHH DHX33 DHX34 DHX36 DHX9 DIABLO DICER1 DIO2 DIP2A DIRAS1 DIRAS2 DIRAS3 DIS3 DISC1 DIXDC1 DKK1 DKK3 DKKL1
DLAT DLC1 DLD DLG1 DLG2 DLG3 DLG4 DLGAP5 DLK1 DLL1 DLL4 DLX1 DLX2 DLX3 DLX4 DLX5 DLX6 DMAP1 DMBX1 DMD DMPK DMRT1 DMRT2 DMRT3 DMRTA1
DMRTA2 DMRTB1 DMRTC2 DMTF1 DMTN DNA2 DNAAF2 DNAAF4 DNAJA1 DNAJA3 DNAJB1 DNAJB11 DNAJB5 DNAJB6 DNAJB9 DNAJC1 DNAJC10 DNAJC15 DNAJC17 DNAJC2 DNAJC24 DNAJC27 DNAJC3 DND1 DNLZ
DNM1L DNM2 DNMBP DNMT1 DNMT3A DNMT3B DNMT3L DNTTIP1 DNTTIP2 DOCK1 DOCK10 DOCK11 DOCK2 DOCK3 DOCK4 DOCK5 DOCK6 DOCK7 DOCK8 DOCK9 DOK7 DOT1L DPEP1 DPF1 DPF2
DPF3 DPM2 DPM3 DPPA2 DPPA3 DPPA4 DPRX DPY30 DR1 DRAM1 DRAM2 DRAP1 DRD1 DRD2 DRD3 DRD4 DRD5 DRGX DROSHA DSCAM DSCC1 DSG1 DSG4 DSTYK DTD1
DTD2 DTHD1 DTNBP1 DTX1 DUOXA1 DUOXA2 DUS2 DUSP1 DUSP10 DUSP12 DUSP14 DUSP15 DUSP16 DUSP18 DUSP19 DUSP2 DUSP21 DUSP22 DUSP26 DUSP3 DUSP4 DUSP5 DUSP6 DUSP7 DUSP8
DUSP9 DUX1 DUX4L4 DUXA DVL1 DVL2 DVL3 DXO DYNAP DYNLL1 DYRK1A DYRK1B DYRK2 DZANK1 E2F1 E2F2 E2F3 E2F4 E2F5 E2F6 E2F7 E2F8 E4F1 EAF1 EAF2
EAPP EBF1 EBF2 EBF3 EBF4 EBI3 ECD ECE1 ECM1 ECSIT ECT2 ECT2L EDA EDA2R EDEM1 EDF1 EDN1 EDN2 EDN3 EDNRA EDNRB EDRF1 EED EEF1A1 EEF1A2
EEF1D EEF2 EEFSEC EFCAB6 EFEMP1 EFNA1 EFNA5 EGF EGFR EGLN1 EGLN2 EGLN3 EGR1 EGR2 EGR3 EGR4 EHD4 EHF EHMT1 EHMT2 EID1 EID2 EID2B EID3 EIF1
EIF1B EIF2A EIF2AK1 EIF2AK2 EIF2AK3 EIF2AK4 EIF2B1 EIF2B2 EIF2B3 EIF2B4 EIF2B5 EIF2S1 EIF3A EIF3B EIF3C EIF3CL EIF3D EIF3E EIF3F EIF3G EIF3H EIF3I EIF3J EIF3K EIF3L
EIF3M EIF4A2 EIF4A3 EIF4B EIF4E EIF4E1B EIF4E2 EIF4E3 EIF4EBP1 EIF4EBP2 EIF4EBP3 EIF4G1 EIF4G2 EIF4G3 EIF4H EIF5 EIF5A EIF5A2 EIF5AL1 EIF5B ELANE ELAPOR1 ELAVL1 ELAVL2 ELF1
ELF2 ELF3 ELF4 ELF5 ELFN1 ELFN2 ELK1 ELK3 ELK4 ELL ELL2 ELL3 ELMOD1 ELMOD2 ELOA ELOA2 ELOA3BP ELOA3DP ELOB ELOC ELOF1 ELP1 ELP2 ELP3 ELP4
ELP5 ELP6 EMP2 EMSY EMX1 EMX2 EN1 EN2 ENC1 ENG ENO1 ENPP1 ENPP7 ENSA ENTPD5 ENY2 EOMES EP300 EPAS1 EPB41L5 EPC1 EPC2 EPCAM EPGN EPHA1
EPHA2 EPHA3 EPHA4 EPHA5 EPHA7 EPHA8 EPHB1 EPHB3 EPHX2 EPM2AIP1 EPO EPRS1 EPS8L1 EPS8L2 ERBB2 ERBB3 ERBB4 ERC1 ERCC1 ERCC2 ERCC3 ERCC4 ERCC6 EREG ERF
ERFE ERG ERI1 ERN1 ERN2 ERP29 ERRFI1 ESCO1 ESCO2 ESF1 ESPL1 ESR1 ESR2 ESRP1 ESRP2 ESRRA ESRRB ESRRG ESX1 ETF1 ETS1 ETS2 ETV1 ETV2 ETV3
ETV3L ETV4 ETV5 ETV6 ETV7 EVA1B EVI5 EVI5L EVX1 EVX2 EWSR1 EXOSC10 EXOSC3 EXTL3 EYA1 EYA2 EYA3 EYA4 EZH1 EZH2 EZR F11R F12 F2 F2R
F2RL1 F3 FABP1 FABP3 FABP4 FADD FADS1 FAF1 FAF2 FAM120B FAM131B FAM13A FAM13B FAM162A FAM170A FAM20C FANCC FANCF FANCI FAP FARP1 FARP2 FAS FASLG FASN
FASTK FBH1 FBLN1 FBLN5 FBP1 FBXL2 FBXL3 FBXL5 FBXO2 FBXO22 FBXO43 FBXO5 FBXO7 FBXO8 FBXW11 FBXW7 FCER1A FCER2 FCGR3B FCN3 FECH FEM1A FEM1B FER FERD3L
FETUB FEV FEZF1 FEZF2 FFAR1 FFAR3 FFAR4 FGA FGB FGD1 FGD2 FGD3 FGD4 FGD5 FGD6 FGF1 FGF10 FGF13 FGF16 FGF18 FGF19 FGF2 FGF20 FGF21 FGF23
FGF4 FGF7 FGF8 FGF9 FGFBP1 FGFR1 FGFR2 FGFR3 FGFR4 FGG FGL1 FGR FHIT FHL2 FHL5 FHOD1 FICD FIGLA FIGN FIGNL1 FIS1 FITM2 FIZ1 FKBP14 FKBP15
FKBP1A FKBP1B FKBP6 FKBP8 FKTN FLACC1 FLCN FLI1 FLII FLNA FLOT2 FLT1 FLT3 FLT3LG FLT4 FMN2 FMR1 FN1 FNDC1 FNIP1 FNIP2 FNTA FOS FOSB FOSL1
FOSL2 FOXA1 FOXA2 FOXA3 FOXB1 FOXB2 FOXC1 FOXC2 FOXD1 FOXD2 FOXD3 FOXD4 FOXD4L1 FOXD4L3 FOXD4L4 FOXD4L5 FOXD4L6 FOXE1 FOXE3 FOXF1 FOXF2 FOXG1 FOXH1 FOXI1 FOXI2
FOXI3 FOXJ1 FOXJ2 FOXJ3 FOXK1 FOXK2 FOXL1 FOXL2 FOXM1 FOXN1 FOXN2 FOXN3 FOXN4 FOXO1 FOXO3 FOXO4 FOXP1 FOXP2 FOXP3 FOXP4 FOXQ1 FOXR1 FOXR2 FOXS1 FPR1
FRS2 FRYL FSHB FSHR FST FSTL1 FSTL3 FTMT FTO FUBP1 FUBP3 FURIN FUS FXN FXR1 FXR2 FXYD3 FYN FYRD1 FZD1 FZD10 FZD2 FZD4 FZD5 FZD6
FZD7 FZD8 FZR1 G6PC1 G6PD GAB1 GABARAPL2 GABBR1 GABBR2 GABPA GABPB1 GABPB2 GABRA5 GADD45A GADD45B GADD45G GAL GALR1 GALR2 GALR3 GAPDH GAPDHS GAPVD1 GAREM1 GARNL3
GAS1 GAS6 GAS7 GATA1 GATA2 GATA3 GATA4 GATA5 GATA6 GATAD1 GATAD2A GATAD2B GATC GBA1 GBF1 GBX1 GBX2 GCFC2 GCG GCGR GCH1 GCHFR GCK GCKR GCLC
GCLM GCM1 GCM2 GCN1 GCNT2 GDF1 GDF10 GDF11 GDF15 GDF2 GDF3 GDF5 GDF6 GDF7 GDF9 GDI1 GDI2 GDNF GDPGP1 GFI1 GFI1B GFPT1 GFRA2 GGA1 GGA3
GH1 GHR GHRH GHRHR GHRL GHSR GIGYF2 GIPC1 GIPR GIT1 GIT2 GJA1 GLA GLG1 GLI1 GLI2 GLI3 GLI4 GLIPR2 GLIS1 GLIS2 GLIS3 GLMN GLMP GLO1
GLP1R GLRX2 GM2A GMCL1 GMEB1 GMEB2 GMFB GMFG GMIP GMNN GNA12 GNA13 GNA15 GNAI2 GNAI3 GNAL GNAO1 GNAQ GNAS GNAT1 GNG3 GNG7 GNL3 GNMT GNRH1
GOLGA7 GOLM1 GON4L GOPC GOSR2 GPATCH2 GPBP1 GPBP1L1 GPC3 GPD1 GPD1L GPER1 GPI GPIHBP1 GPLD1 GPR161 GPR183 GPR21 GPR3 GPR37 GPR37L1 GPR52 GPR55 GPR65 GPR87
GPRC5B GPS1 GPS2 GPSM1 GPSM2 GPSM3 GPX1 GRB10 GRB2 GRB7 GREM1 GREM2 GRHL1 GRHL2 GRHL3 GRIK2 GRIN1 GRIN2A GRIN2C GRIP1 GRK1 GRK2 GRM1 GRM2 GRM3
GRM4 GRM5 GRM7 GRM8 GRPEL1 GRPEL2 GRTP1 GRXCR1 GSAP GSC GSC2 GSK3A GSK3B GSN GSTP1 GSX1 GSX2 GTF2A1 GTF2A1L GTF2A2 GTF2B GTF2E1 GTF2E2 GTF2F1 GTF2F2
GTF2H1 GTF2H3 GTF2H4 GTF2H5 GTF2I GTF2IRD1 GTF2IRD2 GTF2IRD2B GTF3A GTF3C4 GTPBP1 GTPBP4 GUCA1A GUCA1B GUCA1C GUCA2A GUCA2B GUCY1A1 GUCY1A2 GUF1 GZF1 GZMA H1-5 H1-8 H2AX
H2AZ1 HABP4 HACD3 HACE1 HAND1 HAND2 HAP1 HAPLN1 HAS3 HAT1 HAX1 HBB HBE1 HBEGF HBP1 HBZ HCAR1 HCAR2 HCFC1 HCFC2 HCK HCRT HDAC1 HDAC10 HDAC11
HDAC2 HDAC3 HDAC4 HDAC5 HDAC6 HDAC7 HDAC8 HDAC9 HDGF HDGFL1 HEATR1 HELLS HELT HELZ2 HEMK1 HENMT1 HERC1 HERC2 HERC5 HERPUD1 HES1 HES2 HES3 HES4 HES5
HES6 HES7 HESX1 HEXB HEXIM1 HEXIM2 HEY1 HEY2 HEYL HFE HGF HGS HHATL HHEX HIC1 HIC2 HIF1A HIF1AN HIF3A HINFP HINT1 HIP1 HIPK1 HIPK2 HIPK3
HIRA HIVEP1 HIVEP2 HIVEP3 HJV HLF HLTF HLX HMBOX1 HMG20A HMG20B HMGA1 HMGA2 HMGB1 HMGB2 HMGB3 HMGB4 HMGCR HMGN1 HMGN5 HMGXB4 HMOX1 HMSD HMX1 HMX2
HMX3 HNF1A HNF1B HNF4A HNF4G HNRNPA0 HNRNPA2B1 HNRNPAB HNRNPC HNRNPD HNRNPDL HNRNPF HNRNPH1 HNRNPK HNRNPLL HNRNPU HNRNPUL1 HOMEZ HOPX HOXA1 HOXA10 HOXA11 HOXA13 HOXA2 HOXA3
HOXA4 HOXA5 HOXA6 HOXA7 HOXA9 HOXB1 HOXB13 HOXB2 HOXB3 HOXB4 HOXB5 HOXB6 HOXB7 HOXB8 HOXB9 HOXC10 HOXC11 HOXC12 HOXC13 HOXC4 HOXC5 HOXC6 HOXC8 HOXC9 HOXD1
HOXD10 HOXD11 HOXD12 HOXD13 HOXD3 HOXD4 HOXD8 HOXD9 HP HP1BP3 HPN HPR HPRT1 HPS4 HPX HR HRAS HRC HRG HRH1 HRH2 HRH3 HRH4 HSBP1 HSD17B13
HSF1 HSF2 HSF2BP HSF4 HSF5 HSP90AA1 HSP90AB1 HSP90B1 HSPA2 HSPA5 HSPA8 HSPB1 HSPB2 HSPBP1 HSPD1 HSPE1 HSPH1 HTATIP2 HTATSF1 HTR1A HTR1B HTR1E HTR2A HTR2B HTR2C
HTR4 HTRA2 HTT HUS1 HYAL2 HYOU1 IARS1 IARS2 IBTK ICAM1 ICE1 ICE2 ICMT ID1 ID2 ID3 ID4 IDE IER3 IFI16 IFI27 IFI30 IFI6 IFIT1 IFITM3
IFNA10 IFNA14 IFNA16 IFNA17 IFNA2 IFNA21 IFNA4 IFNA5 IFNA6 IFNA7 IFNA8 IFNAR2 IFNB1 IFNE IFNG IFNK IFNL1 IFNW1 IFT20 IFT46 IFT52 IFT54 IFT57 IFT74 IFT88
IGBP1 IGF1 IGF1R IGF2 IGF2BP1 IGF2BP2 IGF2BP3 IGFBP1 IGFBP3 IGFBP4 IGFBP5 IGFBP7 IGHMBP2 IGSF1 IHH IKBKB IKBKG IKZF1 IKZF2 IKZF3 IKZF4 IKZF5 IL10 IL11 IL12A
IL12B IL13 IL15 IL16 IL17A IL17F IL18 IL1A IL1B IL1RN IL2 IL20 IL21 IL22RA2 IL23A IL23R IL24 IL25 IL26 IL27 IL27RA IL3 IL31RA IL33 IL34
IL4 IL5 IL6 IL6R IL6ST IL7 IL7R IL9 ILF2 ILF3 ILK ILKAP IMP3 IMPACT INCA1 ING1 ING2 ING3 ING4 ING5 INHA INHBA INHBB INHBC INHBE
INO80 INO80B INO80C INO80D INO80E INPP5B INPP5J INPP5K INPPL1 INS INSIG1 INSIG2 INSL3 INSM1 INSM2 INSR INTS1 IPO5 IPO7 IPPK IQGAP1 IQGAP2 IQGAP3 IQSEC1 IQSEC2
IQSEC3 IRAK1 IRAK1BP1 IRAK2 IRAK3 IREB2 IRF1 IRF2 IRF2BP1 IRF2BP2 IRF2BPL IRF3 IRF4 IRF5 IRF6 IRF7 IRF8 IRF9 IRS1 IRS2 IRS4 IRX1 IRX2 IRX3 IRX4
IRX5 IRX6 ISG15 ISL1 ISL2 ISOC2 IST1 ISX ITCH ITGA1 ITGA2 ITGA3 ITGA5 ITGA6 ITGA8 ITGAV ITGB1 ITGB1BP1 ITGB2 ITGB3 ITGB3BP ITGB8 ITIH1 ITIH2 ITIH3
ITIH4 ITIH5 ITIH6 ITK ITLN1 ITM2B ITPKC ITPR1 ITPR2 ITPR3 ITSN1 ITSN2 IWS1 JADE1 JAG1 JAK2 JAK3 JARID2 JAZF1 JCHAIN JDP2 JMJD1C JMJD6 JMY JTB
JUN JUNB JUND JUP KALRN KANK1 KANK2 KAT2A KAT2B KAT5 KAT6A KAT6B KAT7 KAT8 KCNE2 KCNIP3 KCNK3 KCNQ1 KCTD1 KCTD13 KCTD20 KDELR3 KDM1A KDM1B KDM2A
KDM2B KDM3A KDM3B KDM4A KDM4B KDM4C KDM4D KDM4E KDM5A KDM5B KDM5C KDM6A KDM6B KDM7A KDM8 KDR KEAP1 KHDRBS1 KHDRBS2 KHDRBS3 KHK KHSRP KIAA1549L KIDINS220 KIF14
KIF16B KIF25 KIRREL1 KIRREL2 KISS1R KIT KITLG KL KLB KLF1 KLF10 KLF11 KLF12 KLF13 KLF15 KLF16 KLF17 KLF2 KLF3 KLF4 KLF5 KLF6 KLF7 KLF8 KLF9
KLHDC3 KLHL22 KLHL25 KLHL31 KLKB1 KMT2A KMT2B KMT2C KMT2D KMT2E KMT5A KMT5B KMT5C KNDC1 KNG1 KNL1 KPNA1 KPNA2 KPNA6 KRABD1 KRABD2 KRABD4 KRABD5 KRAS KRCC1
KRIT1 KRT15 KRT17 KRT6A KRT73 KSR1 L3MBTL1 L3MBTL2 L3MBTL3 L3MBTL4 LACRT LAG3 LAMP1 LAMP2 LAMTOR1 LAMTOR2 LAMTOR3 LAMTOR4 LAMTOR5 LANCL2 LARP1 LARP1B LARP4B LARP6 LARS1
LARS2 LAT LATS1 LATS2 LAX1 LBH LBP LBX1 LBX2 LCK LCMT1 LCN1 LCN2 LCOR LCORL LCP2 LDB1 LDB2 LDLR LDLRAD3 LDLRAD4 LDLRAP1 LEF1 LEFTY1 LEFTY2
LEMD2 LENG9 LEO1 LEP LEPR LEUTX LGR4 LHCGR LHX1 LHX2 LHX3 LHX4 LHX5 LHX6 LHX8 LHX9 LIF LIG3 LILRB1 LIMD1 LIMK1 LIMS1 LIN28A LIN28B LIN54
LIPG LITAF LLGL1 LMCD1 LMF1 LMNA LMNTD2 LMO1 LMO2 LMO3 LMO4 LMTK2 LMTK3 LMX1A LMX1B LOC101060321 LOC101060376 LOC102723859 LONP1 LONP2 LOXL2 LOXL3 LPAR1 LPAR2 LPAR3
LPCAT1 LPIN1 LPIN2 LPIN3 LPXN LRCOL1 LRIF1 LRP1 LRP4 LRP5 LRP6 LRP8 LRPPRC LRRC32 LRRFIP1 LRRK1 LRRK2 LRRN3 LRRTM1 LRRTM2 LRRTM3 LSM14A LSM14B LSM4 LSR
LTB LTB4R2 LTBP4 LTBR LTC4S LTF LUM LXN LYL1 LYN LYPLA1 LZTR1 LZTS1 MACC1 MACROH2A1 MACROH2A2 MAD1L1 MAD2L1 MAD2L2 MADD MAEL MAF MAF1 MAFA MAFB
MAFF MAFG MAFK MAGEA1 MAGEC2 MAGED1 MAGI2 MAGI3 MAGOH MAK MALSU1 MALT1 MAML1 MAML2 MAML3 MAMLD1 MAMSTR MAOB MAP1A MAP1LC3B MAP2K1 MAP2K2 MAP2K3 MAP2K4 MAP2K5
MAP2K6 MAP2K7 MAP3K1 MAP3K10 MAP3K11 MAP3K12 MAP3K13 MAP3K14 MAP3K15 MAP3K19 MAP3K2 MAP3K20 MAP3K21 MAP3K3 MAP3K4 MAP3K5 MAP3K6 MAP3K7 MAP3K8 MAP3K9 MAP4K1 MAP4K2 MAP4K4 MAP4K5 MAPK1
MAPK10 MAPK11 MAPK12 MAPK13 MAPK14 MAPK15 MAPK3 MAPK7 MAPK8 MAPK8IP1 MAPK8IP2 MAPK8IP3 MAPK9 MAPKAPK2 MAPKAPK3 MAPKAPK5 MAPRE3 MAPT MARCHF8 MARF1 MARK2 MARVELD3 MAS1 MAST2 MASTL
MAT2B MATR3 MAVS MAX MAZ MBD1 MBD2 MBD3 MBD3L1 MBD3L3 MBD3L4 MBD5 MBIP MBNL1 MBNL2 MBNL3 MBTD1 MBTPS1 MBTPS2 MC1R MC2R MC3R MC4R MC5R MCF2
MCF2L MCF2L2 MCIDAS MCM7 MCRS1 MCTS1 MDFI MDFIC MDH1 MDK MDM2 MDM4 ME1 ME2 MEAF6 MECOM MECP2 MED1 MED10 MED11 MED12 MED12L MED13 MED13L MED14
MED15 MED16 MED17 MED18 MED19 MED20 MED21 MED22 MED23 MED24 MED25 MED26 MED27 MED28 MED29 MED30 MED31 MED4 MED6 MED7 MED8 MED9 MEF2A MEF2C MEF2D
MEFV MEGF8 MEIS1 MEIS2 MEIS3 MELTF MEN1 MEOX1 MEOX2 MEPCE MESP1 MESP2 MET METAP1 METTL14 METTL21A METTL3 MEX3C MEX3D MFAP4 MGA MGMT MGST2 MIA2 MICAL1
MICAL2 MID1 MID1IP1 MID2 MIDEAS MIDN MIER1 MIER2 MIER3 MIF MIF4GD MINK1 MIS18A MISO1 MITF MIXL1 MKKS MKNK1 MKNK2 MKX MLH1 MLIP MLLT1 MLLT10 MLLT11
MLLT3 MLLT6 MLST8 MLX MLXIP MLXIPL MLYCD MMD MMD2 MMP14 MMP15 MMP16 MMP17 MMP24 MMP3 MMP9 MMS19 MNAT1 MNDA MNT MNX1 MOB1B MOB2 MON2 MORC3
MORF4L1 MORF4L2 MOS MOSPD1 MOV10 MPHOSPH10 MPHOSPH8 MPV17 MPV17L MPV17L2 MRAP MRAP2 MRE11 MRGBP MRPL12 MRPS10 MRPS2 MRTFA MRTFB MS4A2 MSC MSGN1 MSH2 MSH3 MSH6
MSL3 MSN MSRB2 MST1R MSTN MSX1 MSX2 MT3 MTA1 MTA2 MTA3 MTCH1 MTCL1 MTCL2 MTCL3 MTDH MTERF1 MTERF2 MTERF3 MTERF4 MTF1 MTF2 MTG1 MTG2 MTHFR
MTIF2 MTMR2 MTMR9 MTNR1A MTOR MTPN MTRF1 MTRR MUC1 MUC20 MUL1 MUSK MVP MXD1 MXD3 MXD4 MXI1 MYADM MYB MYBBP1A MYBL1 MYBL2 MYBPC3 MYC MYCBP
MYCBP2 MYCL MYCN MYD88 MYDGF MYF5 MYF6 MYH11 MYH6 MYL3 MYL4 MYLIP MYLK MYLK2 MYNN MYO1D MYO6 MYO9A MYO9B MYOC MYOCD MYOD1 MYOG MYOM1 MYPOP
MYRF MYSM1 MYT1 MYT1L MZB1 MZF1 N4BP1 N4BP2L2 NAA15 NAA16 NAB1 NAB2 NACA NACC1 NACC2 NAIP NAMPT NANOG NANOS1 NANOS2 NANOS3 NAP1L2 NAPG NAT14 NAT8
NAT8B NBAS NBN NBR1 NCBP1 NCBP2 NCF4 NCK1 NCK2 NCKAP1 NCKAP1L NCOA1 NCOA2 NCOA3 NCOA4 NCOA5 NCOA6 NCOA7 NCOR1 NCOR2 NCSTN NDEL1 NDFIP1 NDFIP2 NDN
NDP NDRG2 NDRG4 NDUFA13 NDUFB9 NDUFS4 NECAB3 NEDD4 NEDD4L NEDD8 NEFM NEIL1 NEK1 NEK10 NEK4 NEK5 NEK6 NELFA NELFB NELFCD NELFE NELL1 NENF NEO1 NES
NET1 NEURL1 NEUROD1 NEUROD2 NEUROD4 NEUROD6 NEUROG1 NEUROG2 NEUROG3 NF1 NF2 NFAM1 NFAT5 NFATC1 NFATC2 NFATC2IP NFATC3 NFATC4 NFE2 NFE2L1 NFE2L2 NFE2L3 NFE4 NFIA NFIB
NFIC NFIL3 NFIX NFKB1 NFKB2 NFKBIA NFKBIB NFKBID NFKBIL1 NFKBIZ NFRKB NFX1 NFXL1 NFYA NFYB NFYC NGDN NGEF NGF NGFR NHEJ1 NHERF1 NHERF4 NHLH1 NHLH2
